Organism: Homo sapiens
Source: Enrichr library COVID-19 Related Gene Sets 2021
Set type: gene sets from coronavirus studies: infection signatures, host interactors and screen hits
Resource: https://maayanlab.cloud/covid19/

Genes (495):
PTGER4 WBP11 ATG2A POLR2A DHX15 UBR4 LUZP1 POLR2C RELB DYNC1H1 TGFB1 ING3 HBB ULK1 RPS4X RELT CCT6B RAD21 NFIL3 SLC2A8 CHEK1 RBM38 WDR90 SUMO3 CDK16
RHD ATF3 ST6GALNAC6 EML4 IFNGR1 GDE1 SRM JMJD1C NR4A3 MXD4 SLC7A5 ZNF724 EPC2 SF3B5 RBM3 SP3 IRAK3 CACNB1 TOP1 YTHDC1 CNOT6L NUCLEOLIN P2RX4 CNOT2 H1-10
CKAP4 SFPQ SEC14L1 STK17A H3-3B HBEGF ELL2 HBA1 TENT5C NDUFV2 H3C1 PRRC2C FOXO1 MAFG FAM3C HSPD1 MAPKAPK2 GPATCH8 TNFAIP3 NFKBIA NFKB1 PTPN2 RAB5C LRRFIP1 CHMP3
JAG2 RAB8B CHD7 RANBP2 ACP1 EIF2AK2 PSMD12 RBMX CCDC59 CCDC93 OAS3 ARHGEF7 H1-4 HSPA9 GSTM2 APOE HLA-A AKIRIN1 CLEC7A UPF1 CCDC69 SRSF2 DENND5A SLA ZNF791
SLC71A1 EIF3J OSBPL9 SYTL3 CASP8 U2AF1 GSTO2 ASPM H2BC4 RNF13 AKAP8 RBM39 MGAM DHRSX PDE4B POFUT2 HOXA5 SQSTM1 FCHSD1 HINT1 CHN2 ELOB MCM6 RPP14 G2E3
LMNA SAP30BP DMTF1 STAT3 SMC4 NMT2 RWDD4 ITPRID2 STAM2 ZC3H18 PPTC7 NFIX TEFM BRF1 FAM177A1 GRINA GON4L BRD9 PDIA3 ABCB1 ATF4 SMAD7 THBS1 FAR2 SMG1
PTPRE NCBP2AS2 MKI67 BRD4 TENT4B PMAIP1 SREK1 SEC24A SLC2A1 PHLDB3 PRDX6 ZFP91 IRGQ CHD8 CHAF1A IRF4 NUDT13 GAB2 RSL1D1 SOCS3 AGFG1 ZNF326 STMN1 UBE2B METRNL
MAP3K8 PPP2R2A EXOSC6 VIPR2 PIM3 H1-2 MOK S100A8 ZNF267 HSP90AA1 PRRC2A MDC1 P4HTM TAF1D SLC20A1 RNF115 SARAF GTSE1 ERMN E2F1 ATXN2L S100A9 CXCL2 RIOK1 CTSB
TOP2A COTL1 SBNO1 PIK3IP1 REL N4BP3 GRPEL1 GABARAPL1 IRS2 DNAJC21 PEBP1 CDKN2C KLF16 PLEKHM2 NFKB2 GMPS RTF1 FCN1 DDX51 IK ODC1 SKIL USF2 FAM53B ZNF669
NEMF HMGXB4 BAP1 RTRAF KIR2DL4 EME2 ATAD2B USP7 EIF1 ZNF275 CD14 RRM1 BTG1 CLN3 HMOX1 SLA2 ATP1A1 SETD2 CIRBP COPA CRIPT TREM1 TOX2 CIB1 PLBD1
UBE2D2 RALGAPA1 CAPZA1 TBC1D15 PER1 SNAPC1 NUP54 NPM1 QRSL1 RRP12 BRAF SLC1A4 RELL1 CREM PDPR CENPF EAPP TFDP1 SAFB2 FUS MAP3K2 WIPF2 KDM6B RCOR1 FYN
SYAP1 SRRM1 HGS KMT2E ATP2B1 ZNF331 DDIT3 BCL3 TCAF2 KRT86 NUP98 HSPA14 SHOC2 NR4A2 PIK3R1 MMD TSPYL2 ATG13 GPBP1 RNF168 SCAF8 MT1E TCFL5 CPD HLA-C
RMDN3 RUNX3 MED23 PSME4 DCTN6 IRAG2 SLC5A6 PHLDA1 TFE3 ZRANB1 S100A12 PSMC3 KLHL26 OTULIN CCZ1 POMT1 PPIL2 RASGEF1B ICE1 CTPS1 MPDU1 SECISBP2L SLC35E1 SF3A3 CHD1
CLK1 EMILIN2 BRD1 NSD2 COMMD5 CLCN7 TP53INP2 HBA2 GMCL1 SLC16A1 RPS26 TAX1BP1 MAFB DUSP4 HELZ PDE1B HNRNPC SLC7A7 SRSF10 COX7A2L CKAP2 CENATAC TM9SF1 ZNFX1 HIF1A
SAFB JMY KDM5B IFI44 SNRPA1 DUSP10 TAMALIN GATA3 FBXO7 AAK1 ARID3B SFT2D2 MTMR1 RGS2 P2RX5 CDC40 LPIN1 AREG SIRAL2 URM1 XRN2 DYNC1LI2 GORAB FAM133B PDZD8
SKI RORB PIK3C2A PCGF5 NINJ1 SESTD1 BRD7 HSPA5 SAR1A NUCKS1 USP36 ATG14 ING5 DBF4 SLC25A33 RILPL2 DTL ZNF585A YBX1 SELENOH DDB1 PHYH SUB1 LDHB ARPC2
SMAP2 CHST12 ZCCHC2 FAM168B STAM RBM5 LATS1 CCNK ZNF707 PDE4A EMC10 ATP5F1A PTMA FAM32A HMGB2 VPS37B MAP2K3 WTAP CRYBG1 WASHC5 HNRNPH3 SRP54 SMC3 MRTFA BTF3
ABL1 RSRC2 RLF SUPT5H SH3GLB1 N4BP1 EXOSC9 RFC1 B3GNT7 CDV3 MCUB SGK1 CNOT9 VCAN RRBP1 AURKC SNRNP27 DPP9 ZC3H15 CSNK2A1 TTC7A NAMPT ASAH1 ARHGAP8 GCNT7
RNF11 C5AR1 TOPBP1 MX1 MXD1 MRPL4 CTU2 DHX8 GOLIM4 SMCHD1 SAT1 SLC43A2 CDC5L RASA3 COMMD2 NOP14 MIA3 RBM15 MNT SLF1 FMO1 PFKFB3 KMT5C DDX21 GOLGB1
METTL14 ATG3 WHRN CIAO3 ARID4B PNO1 LAPTM4A BEX4 MADD UBXN1 ADAR WDR26 BCLAF1 LRRC41 ZDHHC7 PDLIM7 RPL10 EZH2 OGFRL1 FNBP1

Gene set: Top 500 up genes for COVID-19 severe disease in human NK cells from GSE165461
Study: GSE165461
